# oxidative RNA demethylase activity

Organism: Caenorhabditis elegans
Source: Gene Ontology annotations
Aspect: molecular function
Evidence codes: IBA biological aspect of ancestor

Catalysis of the removal of a methyl group from one or more nucleosides within a RNA molecule involving the oxidation (i.e. electron loss) of one or more atoms.

Genes annotated directly (1):
- alkb-1 (Fe2OG dioxygenase domain-containing protein): enables, IBA

Identifier: GO:0035515
Synonyms: 2-oxoglutarate-dependent RNA demethylase
Parent terms: is a 2-oxoglutarate-dependent dioxygenase activity; is a demethylase activity; is a catalytic activity, acting on RNA
